GO term: glycine receptor clustering
Species: Danio rerio
Database: Gene Ontology annotations
Description: The receptor clustering process in which glycine receptors are localized to distinct domains in the cell membrane.
Identifier: GO:0072579
Parent terms: is a neurotransmitter-gated ion channel clustering; part of postsynaptic membrane organization
Aspect: biological process
Evidence codes: IBA biological aspect of ancestor; IGI genetic interaction; IMP mutant phenotype

Genes annotated directly (2):
- gphna (gephyrin a): involved in, IBA
- gphnb (gephyrin b): acts upstream of or within, IGI with ZFIN:ZDB-MRPHLNO-110127-1, ZFIN:ZDB-MRPHLNO-110127-2 PMID:20843816; IMP PMID:39068495 | involved in, IBA
